SLK/STK10-IN-1
Homo sapiens, Probes & Drugs

Targets (8):
- CLK2 (CDC like kinase 2): biochemical pActivity 7.41
- CLK4 (CDC like kinase 4): cellular pActivity 5.36
- GSK3A (glycogen synthase kinase 3 alpha): biochemical pActivity 7.85; cellular pActivity 5.28
- GSK3B (glycogen synthase kinase 3 beta): biochemical pActivity 7.4
- SLK (STE20 like kinase): biochemical pActivity 8.14; cellular pActivity 6.16
- STK10 (serine/threonine kinase 10): biochemical pActivity 6.6; cellular pActivity 7.92
- STK33 (serine/threonine kinase 33): cellular pActivity 4.77
- TLK1 (tousled like kinase 1): cellular pActivity 4.89
